lens fiber cell differentiation (GO:0070306)
Danio rerio, FishEnrichr library GO Biological Process GeneRIF Predicted zscore

Set type: genes predicted for the term from their co-expression with genes already linked to it

Genes (132):
tnpo2a, uhrf1, porcnl, septin9a, smad5, heatr1, llgl2, mid1ip1l, top2a, cdk9, elavl1a, ppfia1, gdf3, ccnb2, sall4, pard6gb, lmo7b, sox11b, ctcf, sox3, rarab, ddx39ab, micall2b, kif11, prmt6,
aurka, cnot8, smyd5, znf574, desi2, caprin2, ctnnb2, hmmr, ccnb1, chd8, foxh1, snu13b, med24, sox19a, akap12b, eif4ebp3l, nanog, jmjd6, rac1a, etv4, plxnb2a.1, spns1, unga, apela, dkc1,
asz1, tdgf1, tmprss4a, ezh2, cyp11a1.1, pak4, smarca4a, plrg1, slc43a1a, slc16a3b, ttk, axin1, prpf8, vrtn, ctnna1, fbl, gspt1l, avd, sae1, mylipa, snai1a, ajuba, pip5k1aa, pcna, pou5f3,
nolc1, larp7, dtl, chd7, ccne1, irag2, vox, sass6, hcfc1a, tor1, utp25, aurkb, mapk14a, cad, lpar2b, ippk, bmb, cdh1, fermt2, racgap1, sox19b, hdac1, cdc25b, epb41l5, vangl2,
ncapd2, ryk, ruvbl1, cdt1, lnx2b, cdk2, ssrp1a, tbp, anln, slc16a1b, esco2, llgl1, gdf9, ahctf1, ncaph, asb11, nucleolin, epcam, ctsba, dvl2, fgfr1a, rad21a, rbpja, tbx16, brd2a,
eomesa, ccnd1, tjp3, micall2a, plk1, ror2, aspm
